# renal system process involved in regulation of systemic arterial blood pressure

Organism: Mus musculus
Source: Gene Ontology annotations
Aspect: biological process
Evidence codes: IMP mutant phenotype

Renal process that modulates the force with which blood travels through the circulatory system. The process is controlled by a balance of processes that increase pressure and decrease pressure.

Genes annotated directly (1):
- Gja5 (gap junction protein, alpha 5): acts upstream of or within, IMP PMID:17255527

Further genes annotated to more specific terms (8):
Agt, Agtr1a, Agtr2, Comt, Ednrb, Piezo2, Ren1, Sucnr1

Identifier: GO:0003071
Synonyms: renal control of blood pressure; renal regulation of systemic arterial blood pressure
Parent terms: is a renal system process; part of regulation of systemic arterial blood pressure
Child terms with annotated genes: renal response to blood flow involved in circulatory renin-angiotensin regulation of systemic arterial blood pressure (6); renin-angiotensin regulation of aldosterone production (4)
